Organism: Mus musculus
Source: Gene Ontology annotations
Aspect: biological process
Evidence codes: IEA electronic annotation; ISO sequence orthology

Genes annotated directly (2):
- App (amyloid beta precursor protein): involved in, ISO
- Cd74 (CD74 antigen (invariant polypeptide of major histocompatibility complex, class II antigen-associated)): involved in, IEA

Further genes annotated to more specific terms (18):
- Alox5ap (arachidonate 5-lipoxygenase activating protein)
- Cdadc1 (cytidine and dCMP deaminase domain containing 1)
- Clybl (citrate lyase beta like)
- Col1a2 (collagen, type I, alpha 2)
- Itlnb (intelectin b)
- Mbl1 (mannose-binding lectin (protein A) 1)
- Mif (macrophage migration inhibitory factor (glycosylation-inhibiting factor))
- Mlkl (mixed lineage kinase domain-like)
- P2rx3 (purinergic receptor P2X, ligand-gated ion channel, 3)
- P2rx7 (purinergic receptor P2X, ligand-gated ion channel, 7)
- Pnpt1 (polyribonucleotide nucleotidyltransferase 1)
- Pxdn (peroxidasin)
- Scara5 (scavenger receptor class A, member 5)
- Sigmar1 (sigma non-opioid intracellular receptor 1)
- Ski (ski proto-oncogene)
- Slc1a2 (solute carrier family 1 (glial high affinity glutamate transporter), member 2)
- Slc1a5 (solute carrier family 1 (neutral amino acid transporter), member 5)
- Steap4 (STEAP family member 4)

GO term: protein trimerization
The formation of a protein trimer, a macromolecular structure consisting of three noncovalently associated identical or nonidentical subunits.
Identifier: GO:0070206
Synonyms: protein trimer assembly; protein trimer biosynthesis; protein trimer biosynthetic process; protein trimer formation
Parent terms: is a protein complex oligomerization
Child terms with annotated genes: protein homotrimerization (16); protein heterotrimerization (2)
